Organism: Homo sapiens
Source: Harmonizome dataset HMDB Metabolites of Enzymes
Set type: metabolite
Association: protein-metabolite associations by manual literature curation
Measurement: association by literature curation

Genes (77):
- PLA2G4A (phospholipase A2 group IVA)
- PLA2G4D (phospholipase A2 group IVD)
- BDH1 (3-hydroxybutyrate dehydrogenase 1)
- PITPNM2 (phosphatidylinositol transfer protein membrane associated 2)
- LRAT (lecithin retinol acyltransferase)
- PLD2 (phospholipase D2)
- PLD3 (phospholipase D family member 3)
- PLSCR1 (phospholipid scramblase 1)
- MOGAT2 (monoacylglycerol O-acyltransferase 2)
- LPCAT1 (lysophosphatidylcholine acyltransferase 1)
- PLA2G2E (phospholipase A2 group IIE)
- PLA2G3 (phospholipase A2 group III)
- ATP8A2 (ATPase phospholipid transporting 8A2)
- PITPNM1 (phosphatidylinositol transfer protein membrane associated 1)
- LYPLA2 (lysophospholipase 2)
- PEBP4 (phosphatidylethanolamine binding protein 4)
- PLSCR5 (phospholipid scramblase family member 5)
- SGMS2 (sphingomyelin synthase 2)
- ATP8B2 (ATPase phospholipid transporting 8B2)
- PCYT1B (phosphate cytidylyltransferase 1B, choline)
- LCAT (lecithin-cholesterol acyltransferase)
- PLD4 (phospholipase D family member 4)
- ATP8B1 (ATPase phospholipid transporting 8B1)
- ATP9A (ATPase phospholipid transporting 9A)
- ATP8B4 (ATPase phospholipid transporting 8B4 (putative))
- CLC (Charcot-Leyden crystal galectin)
- CHKA (choline kinase alpha)
- ARFGAP1 (ARF GTPase activating protein 1)
- ATP10D (ATPase phospholipid transporting 10D (putative))
- PEMT (phosphatidylethanolamine N-methyltransferase)
- PEBP1 (phosphatidylethanolamine binding protein 1)
- PCYT1A (phosphate cytidylyltransferase 1A, choline)
- PLA2G4B (phospholipase A2 group IVB)
- PLCD3 (phospholipase C delta 3)
- PLA2G4C (phospholipase A2 group IVC)
- PLA2G2A (phospholipase A2 group IIA)
- PLA2G15 (phospholipase A2 group XV)
- CEPT1 (choline/ethanolamine phosphotransferase 1)
- PLSCR3 (phospholipid scramblase 3)
- ATP11C (ATPase phospholipid transporting 11C (ATP11C blood group))
- PLA2G2D (phospholipase A2 group IID)
- PLA2G12B (phospholipase A2 group XIIB)
- PCTP (phosphatidylcholine transfer protein)
- ATP8A1 (ATPase phospholipid transporting 8A1)
- PLD1 (phospholipase D1)
- PLA2G2F (phospholipase A2 group IIF)
- PLA2G4E (phospholipase A2 group IVE)
- PLA2G2C (phospholipase A2 group IIC)
- PLA2G10 (phospholipase A2 group X)
- SGMS1 (sphingomyelin synthase 1)
- LYPLA1 (lysophospholipase 1)
- PLSCR2 (phospholipid scramblase 2)
- PTDSS1 (phosphatidylserine synthase 1)
- PLTP (phospholipid transfer protein)
- ATP11B (ATPase phospholipid transporting 11B (putative))
- LPCAT2 (lysophosphatidylcholine acyltransferase 2)
- PNPLA6 (patatin like domain 6, lysophospholipase)
- PITPNA (phosphatidylinositol transfer protein alpha)
- PITPNB (phosphatidylinositol transfer protein beta)
- SCGB1A1 (secretoglobin family 1A member 1)
- PLSCR4 (phospholipid scramblase 4)
- PLA2G6 (phospholipase A2 group VI)
- PITPNM3 (PITPNM family member 3)
- ATP10B (ATPase phospholipid transporting 10B (putative))
- ABCB4 (ATP binding cassette subfamily B member 4)
- PLA2G4F (phospholipase A2 group IVF)
- PLA2G5 (phospholipase A2 group V)
- LPCAT3 (lysophosphatidylcholine acyltransferase 3)
- ATP11A (ATPase phospholipid transporting 11A)
- PLB1 (phospholipase B1)
- ATP8B3 (ATPase phospholipid transporting 8B3)
- CHPT1 (choline phosphotransferase 1)
- PLA2G1B (phospholipase A2 group IB)
- APOA5 (apolipoprotein A5)
- PLA2G12A (phospholipase A2 group XIIA)
- PLD6 (phospholipase D family member 6)
- ATP10A (ATPase phospholipid transporting 10A (putative))

Gene list: PC(18:1(9Z)/18:3(9Z,12Z,15Z))
Link: http://www.hmdb.ca/metabolites/HMDB08107
